P00035 Interferon gamma signaling pathway
Mus musculus, miEAA, miRWalk Pathways mature

microRNAs (30):
- mmu-miR-106b-5p
- mmu-miR-122-5p
- mmu-miR-124-3p
- mmu-miR-136-5p
- mmu-miR-141-3p
- mmu-miR-146a-5p
- mmu-miR-149-5p
- mmu-miR-155-5p
- mmu-miR-15a-5p
- mmu-miR-17-5p
- mmu-miR-181a-5p
- mmu-miR-19b-3p
- mmu-miR-200b-3p
- mmu-miR-200c-3p
- mmu-miR-20a-5p
- mmu-miR-21a-5p
- mmu-miR-223-3p
- mmu-miR-26a-5p
- mmu-miR-301a-3p
- mmu-miR-301b-3p
- mmu-miR-30e-5p
- mmu-miR-324-3p
- mmu-miR-340-5p
- mmu-miR-362-5p
- mmu-miR-375-3p
- mmu-miR-425-5p
- mmu-mir-483
- mmu-miR-483-5p
- mmu-miR-541-5p
- mmu-miR-9-5p
